microRNA set: beta-N-acetylglucosaminidase activity (GO:0016231)
Species: Homo sapiens
Database: miEAA, GO Annotations indirect mature

microRNAs (5):
hsa-miR-27b-3p, hsa-miR-17-5p, hsa-miR-98-5p, hsa-miR-27a-3p, hsa-miR-30c-5p
